# PMC6861289-41598 2019 53490 MOESM11 ESM.xlsx-Up90 Vs6H SB AND DOWN-90m DOWN CvSB

Organism: Homo sapiens
Source: Enrichr library Rummagene signatures
Set type: gene sets mined from supplementary tables of open-access papers
Resource: https://rummagene.com/

Labelled down (326):
GAREM2, NEK10, PAK1IP1, MAFK, NOP58, ARL5A, SLC7A2, ALDH1A1, ZBTB21, ABCC9, SPTBN5, CCN2, PNO1, ATAD2, ARMCX2, SPOCK1, ZSWIM6, ZNF136, PTTG1, GCLM, LNX2, SLC10A7, ETV6, MNAT1, SMAD7,
TNFSF15, FZD8, KLF7, PREX2, F2RL1, STC2, SRF, LSM5, H3C13, GLCE, H2BC11, LRRC8D, ANKRD50, H4C15, NDC80, SPDL1, ENC1, SRSF3, AMPH, ELP6, MERTK, UAP1, KLF10, ETV4, LITAF,
MGARP, PYGL, LYPD1, FOXS1, LYAR, CTSC, ABL1, PAK6, PTK7, NEK7, TCIM, GDF6, H4C3, TEX15, FBXO25, H1-3, STXBP2, TRIM24, ACYP1, KATNBL1, CEP55, ARID5A, XRCC2, SMURF2, DDIT4,
CDKN2A, ANKRD1, SREK1, BUB1B-PAK6, NOCT, H4C13, SGO2, ESM1, PRICKLE2, PTGR2, AUTS2, INSIG1, GLB1L2, YIPF5, FOSL2, H4C12, FOSL1, SGK1, PRPF38A, ANGPTL4, GJA1, EHD3, NUSAP1, SOX4, LIMS1,
SPRY4, CTHRC1, HES1, H4C16, H2AC7, NEFH, FAM107B, MAF, FANCB, MKI67, H2BC13, ARHGAP24, MCM8, MDFI, SMIM15, GDF3, TEAD3, HECW2, BRCA1, H3C14, E2F8, TNIK, EZH2, YAE1, LRRC17,
LMNB1, FOXC2, MRPL17, H2BC18, ZNF697, YPEL2, HDGFL3, INHBA, METTL14, BST2, HTR1D, IL33R, SPSB1, IRF2BPL, H2AC4, KANK1, SCRN1, RND1, EMCN, SMAD6, TRIM56, ART4, LUZP1, SPAG5, STK38L,
CCDC190, MAOA, NFKB1, WDR43, SLC25A37, SHISA9, GBP3, TSEN2, TACC3, H4C9, JADE2, TSLIG1, PPP1R3B, DNAJA4, TANK, DLGAP5, PMEPA1, NPTX1, CENPU, SIK1, SNAI1, NEDD9, FIGNL1, ITGA11, OXNAD1,
SAMSN1, HIVEP2, SNAI2, SLC25A32, FSTL3, UCK2, HIVEP1, MEF2D, DDX21, RGS3, SNRPD1, TIPE3, HRH1, LRRC32, RUNX1, CCNB1, FBLIM1, SHISA2, NIFK, PGM1, BIRC2, CCDC136, RFX2, GPATCH4, TRMT10C,
RCC1, ABAT, GJA5, DHRS9, CD274, BPGM, BHLHE40, CCNB2, BCL6, GBP1, H2AC8, GADD45B, SMOC1, CDCA7, CPEB3, CCL2, PTPN12, MTFR2, PER2, LYL1, H4C1, H4C14, WEE1, PPP4R2, H4C8,
PRR15, FLVCR1, RHOB, HMMR, RNF144A, HMGN2, SMC2, PTPRE, PDK3, SAMD4A, ABL2, MGP, PALLD, PNPT1, PTGS1, PELI1, PLOD2, PTTG2, H4C2, H4C5, ARHGAP33, CLSTN3, RBM28, UHRF1, GABBR2,
SPOCD1, FAP, GPR4, FOXC1, H4C6, HMGCS1, EEIG2, PLA2G4A, FIS1, GBP2, BYSL, EPB41L2, ZDHHC13, SPATA13, PCDHB5, MAGOHB, SULT1B1, CPS1, MEF2A, H3C15, EDN1, JAG2, FHOD1, PPFIBP2, ATG10,
CABLES1, MRAP2, H4C11, MPHOSPH10, NR3C1, ATP13A3, ARL4A, SPHK1, DAAM1, NHLRC3, HMGN3, RARA, CFI, TIPARP, DBF4, FLT1, PUM3, PTGS2, H1-5, DHRS3, NOL4L, MCM4, OSGIN2, H4C4, FBXO32,
PDGFA, PTTG3P, CACNG7, RBMS1, CLCN4, SKIL, LUC7L3, LIPG, LRATD2, MALL, DLC1, NMB, PFKFB3, MAP1S, LARGE1, NRARP, CENPI, CWC22, GTPBP4, MAK16, PLK3, SAMD15, MBNL2, USP48, NRCAM,
INSYN2B

Study: PMC6861289
